EMX2 (Homo sapiens): relations recorded in curated interaction databases

EMX2 interacts with ABCG1 (BioGRID) [PMID 26296893]; ACAD11 (BioGRID) [PMID 33961781]; CTSW (IntAct/BioGRID) [PMID 30021884]; DDX39A (BioGRID) [PMID 32393512]; EIF4E (IntAct/HPRD) [PMID 15247416]; GTF2A1L (IntAct/BioGRID) [PMID 20211142]; H1-1 (IntAct/BioGRID) [PMID 30021884]; H2BC18 (IntAct/BioGRID) [PMID 30021884]; H3-7 (BioGRID) [PMID 33961781]; H4C1 (IntAct/BioGRID) [PMID 30021884]; H4C11 (IntAct/BioGRID) [PMID 30021884]; H4C12 (IntAct/BioGRID) [PMID 30021884]; H4C13 (IntAct/BioGRID) [PMID 30021884]; H4C14 (IntAct/BioGRID) [PMID 30021884]; H4C15 (IntAct/BioGRID) [PMID 30021884]; H4C16 (IntAct/BioGRID) [PMID 30021884]; H4C2 (IntAct/BioGRID) [PMID 30021884]; H4C3 (IntAct/BioGRID) [PMID 30021884]; H4C4 (IntAct/BioGRID) [PMID 30021884]; H4C5 (IntAct/BioGRID) [PMID 30021884]; H4C6 (IntAct/BioGRID) [PMID 30021884]; H4C8 (IntAct/BioGRID) [PMID 30021884]; H4C9 (IntAct/BioGRID) [PMID 30021884]; HMCES (BioGRID) [PMID 33961781]; HPF1 (BioGRID) [PMID 33961781].
EMX2 interacts with JPH2 (IntAct/BioGRID) [PMID 30021884]; LARP1 (IntAct) [PMID 31585087]; LIG3 (BioGRID) [PMID 33961781]; LRP2 (BioGRID) [PMID 33961781]; LRP4 (BioGRID) [PMID 33961781]; MEIS1 (IntAct/BioGRID) [PMID 20211142]; MSH3 (BioGRID) [PMID 33961781]; NTHL1 (BioGRID) [PMID 33961781]; OTUD6A (IntAct/BioGRID) [PMID 32296183]; PARP1 (BioGRID) [PMID 33961781]; PARP2 (BioGRID) [PMID 33961781]; PAXX (BioGRID) [PMID 33961781]; PNKP (BioGRID) [PMID 33961781]; POLB (BioGRID) [PMID 33961781]; QNG1 (BioGRID) [PMID 33961781]; RPS27A (BioGRID) [PMID 30021884]; SCRIB (IntAct) [PMID 31585087]; SERPINB8 (BioGRID) [PMID 33961781]; SSRP1 (BioGRID) [PMID 33961781]; SUPT16H (BioGRID) [PMID 33961781]; TLE2 (IntAct/BioGRID) [PMID 20211142]; TRIM63 (IntAct) [PMID 31391242]; UBA52 (IntAct/BioGRID) [PMID 30021884]; UBB (BioGRID) [PMID 30021884]; UBC (BioGRID) [PMID 30021884].
EMX2 interacts with VRK3 (BioGRID) [PMID 33961781]; XPC (BioGRID) [PMID 33961781]; XRCC1 (BioGRID) [PMID 33961781]; XRCC6 (BioGRID) [PMID 33961781].